Curated Gene Ontology annotations of one organism
Evidence codes: IDA direct assay

DNA binding (molecular function, GO:0003677)
- SFV1gp24 (Major capsid protein VP5): enables, IDA PMID:32759221
- SFV1gp23 (Major capsid protein VP4): enables, IDA PMID:32759221

helical viral capsid (cellular component, GO:0019029)
- SFV1gp24: located in, IDA PMID:32759221
- SFV1gp23: located in, IDA PMID:32759221

Organism: Sulfolobus filamentous virus 1
